Organism: Drosophila melanogaster
Source: Alliance of Genome Resources curated wild-type expression
Further genes annotated only to more specific terms: 318

Genes expressed here (22):
- ap (apterous): (embryonic stage, in situ reporter) PMID:7600992; (embryonic stage, in situ reporter) PMID:9892357
- Cbp53E (Calbindin 53E): (larval stage, in situ reporter)
- drd (drop dead): (adult stage, RNA in situ) PMID:12914675
- drl (derailed): (embryonic stage, immunohistochemistry) PMID:7603568; (embryonic stage 16, in situ reporter) PMID:8016099; 2 more
- Eaat2 (Excitatory amino acid transporter 2): (embryonic stage 15, northern) PMID:9989583; (embryonic stage 16, northern) PMID:9989583
- fuss (fussel): (embryonic stage 13, immunohistochemistry) PMID:30730884; (embryonic stage 14, immunohistochemistry) PMID:30730884; 3 more
- Gad1 (Glutamic acid decarboxylase 1): (adult stage, in situ reporter) PMID:15134640; (adult stage, in situ reporter) PMID:12408848
- grn (grain): (larval stage, in situ reporter)
- kn (knot): (embryonic stage 15, in situ reporter) PMID:21695052
- lilli (lilliputian): (third instar larval stage, in situ reporter) PMID:12373781; (third instar larval stage, in situ reporter) PMID:11920714
- Lim3 (Lim3): (embryonic stage 16, in situ reporter) PMID:9892357
- orb (oo18 RNA-binding protein): (pupal stage P6, in situ reporter) PMID:28674010; (pharate adult stage P15, in situ reporter) PMID:28674010
- ort (ora transientless): (adult stage, immunohistochemistry) PMID:16822982; (adult stage, in situ reporter) PMID:16822982; 1 more
- pdm3 (pou domain motif 3): (adult stage, in situ reporter) PMID:22190420
- pros (prospero): (adult stage, in situ reporter) PMID:9592110
- sca (scabrous): (adult stage, in situ reporter) PMID:12239352
- Tdc2 (Tyrosine decarboxylase 2): (third instar larval stage, in situ reporter) PMID:30158546
- ths (thisbe): (adult stage, in situ reporter) PMID:28674010
- Trhn (Tryptophan hydroxylase neuronal): (third instar larval stage, in situ reporter) PMID:24204935; (third instar larval stage, in situ reporter) PMID:30158546
- tup (tailup): (embryonic stage 16, in situ reporter) PMID:9892357; (embryonic stage, in situ reporter) PMID:9115734
- VGlut (Vesicular glutamate transporter): (pharate adult stage P15(i), in situ reporter) PMID:19771147
- Vmat (Vesicular monoamine transporter): (first instar larval stage, in situ reporter) PMID:27172197

Structure: interneuron
A neuron that is entirely confined to the central nervous system and is neither a sensory neuron nor a motor neuron.
Identifier: FBbt:00005125
Synonyms: central neuron
Parent terms: is a neuron; part of central nervous system
Child terms with annotated genes: FMRFamide SE2 neuron (4); small field neuron (7); large field neuron (28); mushroom body intrinsic neuron (92); local neuron (21); adult interneuron (202); larval interneuron (114); primary interneuron (131); input/output neuron (107); transient extrinsic neuron of pupal optic lobe (4); FMRFamide SE3 neuron (1)
